NAD+ biosynthetic process
Danio rerio, Gene Ontology annotations

The chemical reactions and pathways resulting in the formation of nicotinamide adenine dinucleotide (NAD+), a coenzyme that interconverts with its reduced form, NADH, in many redox and catabolic reactions. NAD+ is derived from various sources including vitamin B3.

Identifier: GO:0009435
Synonyms: NAD (oxidized) biosynthesis; NAD (oxidized) biosynthetic process; NAD (reduced) biosynthesis; NAD (reduced) biosynthetic process; NAD anabolism; NAD biosynthesis
Parent terms: is a purine nucleotide biosynthetic process; is a nicotinamide nucleotide biosynthetic process; is a NAD+ metabolic process
Child terms with annotated genes: 'de novo' NAD+ biosynthetic process from L-tryptophan (4); NAD+ biosynthetic process via the salvage pathway (5)
Aspect: biological process
Evidence codes: IBA biological aspect of ancestor; IEA electronic annotation; ISS sequence or structural similarity

Genes annotated directly (1):
- haao (3-hydroxyanthranilate 3,4-dioxygenase): involved in, ISS; IEA

Genes annotated directly: involved in, IEA; IBA (4):
nampt3.2, nampt1, nampt3.1, nampt2

Genes annotated directly: involved in, IEA (8):
nmnat3, nmnat1, aspdh, nmnat2, nampt4.1, kmo, naprt, kynu

Further genes annotated to more specific terms (2):
afmid pnp6
